# disopyramide pharmacodynamics pathway

Organism: Homo sapiens
Source: Rat Genome Database Pathway Ontology annotations
Evidence codes: EXP inferred from experiment

The pathway of disopyramide-target interaction and of the biochemical or physiological responses to drug. The drug is a sodium channel blocker used in the treatment of arrhythmia. Genetic variations can cause differences in the response of the organism to the drug.

Genes annotated directly: EXP from SMPDB (60):
ABCC8 ABCC9 ADRB1 AGTR1 ALG10B ATP1A1 ATP1A2 ATP1A3 ATP1A4 ATP1B1 ATP1B2 ATP1B3 ATP1B4 ATP2A2 CACNA1C CACNA1G CACNA1H CACNA2D2 CACNB1 CALM1 CHRM2 DLG1 FXYD2 HCN4 ITPR1
KCNA5 KCND3 KCNE1 KCNE2 KCNH2 KCNIP2 KCNJ11 KCNJ2 KCNJ3 KCNJ4 KCNJ5 KCNJ8 KCNK1 KCNQ1 MYLK PLCB1 PLN PRKACA PRKAR1A RYR2 SCN5A SLC8A1 SNTA1 SNTB1 SNTB2
TNNC1 TNNC2 TNNI1 TNNI2 TNNI3 TNNT1 TNNT2 TNNT3 TPM1 TPM2

Identifier: PW:0002068
Parent terms: is a disopyramide drug pathway
